Signature: Breast_Bertucci06_527genes
Species: Homo sapiens
Database: GeneSigDB
Description: Suppl. Table 4: List of 527 probe sets significantly differentially expressed between medullary and  ductal breast cancers.              Probe sets are ordered according to decreasing DS (discriminating score).
Tissue: Breast
Study organism: Human
Platform: affy_U133Plus2
Source paper: PMID 16651414, Supp41

Genes (386):
ABC12-49244600F4.3 AC010336.1 AC022098.1 AC022415.5 AC024575.1 AC040173.1 ACSL5 ADAM8 ADIRF AGR2 AHNAK AK3 AKT1 AL928654.7 ANKRD50 ANP32E AP000689.8 APBA2 APBB2 APOL6 AR ARFGEF3 ARRB2 ATP2C1 ATP8B1
BCL2L12 BIN1 BIRC3 BMAL2 BRWD1 BTN3A3 C11orf52 C1orf174 C1R C1RL C1S C9orf152 C9orf72 CA12 CACFD1 CACNA1D CALHM6 CBR4 CBS CCDC28B CCL5 CCR1 CD300A CD38 CD47
CDC123 CDC42EP4 CDCA2 CDCA3 CDK18 CDKN2A CENPA CEP55 CERS6 CFLAR CGAS CIRBP CLCN3 CLEC7A CLIP4 CMBL CNIH3 CNPY4 COMP COPS8 COX6C CREB3L4 CRIP2 CRTC2 CRY2
CSF1 CTSS CUL2 CXCL10 CXCL16 CXXC5 CYBA DAAM1 DALRD3 DDX11 DDX47 DESI1 DNAJA1 DNAJC9 DOLK DORIP1 DRAM1 DRC9 E2F5 ECE2 EFHC1 ELAPOR1 ELAPOR2 ELF4 ELMOD2
EMILIN2 ENPP1 ERBB4 ESR1 ETV6 ETV7 FAM171A1 FAM174B FAM241A FAS FBL FDCSP FOXA1 FOXM1 FRMD4A FXN GABBR1 GABRP GALNT10 GATA3 GBP4 GBP5 GCNT2 GGPS1 GLRX
GMPS GNL3L GPC1 GPD1L GPR84 GREB1 GRP GRWD1 GSE1 GTPBP4 GYG1 HCG11 HCP5 HDGF HEATR1 HHAT HID1 HLA-A HLA-B HLA-C HLA-F HLA-G HLA-J HORMAD1 HOXC5
HSPB1 ICAM1 IFNAR2 IGLC2 IGLL3P IGLL5 IKBKE IL13RA1 IL15 IL15RA IL1B IL20RB IL27RA IL2RA IL32 INTS13 IRAK1 IRF1 ISY1 ITGB5 ITGBL1 KANK2 KDM4B KIAA2013 KICS2
KLRC1 KPNA4 KRT18 LAMP3 LAMP5 LAP3 LAPTM5 LARP6 LARS1 LCP2 LDHB LILRA6 LILRB1 LILRB2 LNX1 LRBA LRRC17 LURAP1L LYAR LYSMD2 M6PR MAGED2 MAGI3 MAGOHB MAML3
MCM10 MCM5 MCMBP ME2 MEGF9 METRN MGLL MIIP MLPH MOB3B MOXD1 MRPS14 MRTO4 MSN MTHFD1L MYBBP1A MYNN NCAPD2 NCK1 NDUFC2 NFE2L3 NFKB1 NFKB2 NFKBIE NHERF1
NMI NOP2 NPDC1 NPL NR1H3 NTM NUB1 NUDT4 NUMA1 NUP50 NUP62 NUP93 OCEL1 OPTN ORC1 PARVB PBLD PCOLCE2 PDGFD PGAM5 PGRMC2 PHB2 PIM1 PIM2 PLEKHH3
PNPLA4 PNRC1 POLD1 POLR2M POLR3C PPA1 PPARA PPP1R3C PQBP1 PRF1 PRKD3 PRKG1 PRMT1 PRR15 PRTFDC1 PSMB2 PSMB4 PSMB8 PSMB9 PSMG4 PSTPIP2 PTPN2 PUM3 PUS1 QPCT
RAB17 RAB30 RAB3D RALGPS2 RAP2B RARA RASGEF1A RASSF4 RCL1 REEP6 RELB RETSAT RFX5 RGS1 RGS10 RGS5 RIOK1 RND1 RNF103 RNF19B RNF207 RNU1-1 RP11-244H3.2 RP11-277L2.3 RP11-551L14.1
RXRA SEC16A SH2D2A SIDT1 SLC11A1 SLC2A10 SLC39A9 SLC45A4 SLC5A6 SMIM14 SNHG12 SNORA11 SNORA16A SOCS3 SOD2 SPDEF SPOCK1 SPOPL SPRED2 SRGN SSR3 ST6GALNAC2 ST8SIA1 STN1 STRC
STS STYK1 SYTL2 TAF4B TAP1 TAP2 TAPBP TAPBPL TBC1D9 TCOF1 TEAD4 TFAP2B TGFB3 THBS4 THEMIS2 THSD4 TIMP3 TMEM134 TMEM158 TMEM192 TMEM63C TNFAIP2 TNFRSF10B TNFRSF1B TNIP1
TOX3 TP53INP2 TPBG TRABD TRIL TSC22D3 TSPAN1 TTC22 TTC28 TTC3 TYMP VCAM1 VEZF1 VIPR1 VPS37D VPS72 VSTM4 WARS1 WFS1 WIPF2 XBP1 XPNPEP1 XRCC6 YBX3 ZBTB42
ZDHHC18 ZFHX3 ZG16B ZKSCAN1 ZMYND8 ZNF443 ZNF625 ZNF703 ZNF823 ZNF844 ZNF91
